# cholesterol binding

Organism: Mus musculus
Source: miEAA, miRPathDB GO Molecular function mature

microRNAs (1):
mmu-miR-3964
